GO term: cellular response to low-density lipoprotein particle stimulus
Species: Rattus norvegicus
Database: Gene Ontology annotations
Description: Any process that results in a change in state or activity of a cell (in terms of movement, secretion, enzyme production, gene expression, etc.) as a result of a low-density lipoprotein particle stimulus.
Identifier: GO:0071404
Parent terms: is a response to lipoprotein particle; is a cellular response to lipoprotein particle stimulus
Child terms with annotated genes: low-density lipoprotein particle mediated signaling (6); cellular response to oxidised low-density lipoprotein particle stimulus (15)
Aspect: biological process
Evidence codes: IDA direct assay; IEA electronic annotation; IEP expression pattern; ISO sequence orthology; ISS sequence or structural similarity

Genes annotated directly (11):
- Casr (calcium-sensing receptor): involved in, IEP PMID:22083546
- Cd9 (CD9 molecule): involved in, ISS; IEA; ISO
- F3 (coagulation factor III, tissue factor): involved in, IEP PMID:10190887
- Fgf21 (fibroblast growth factor 21): involved in, IEP PMID:22166524
- Hmgcs1 (3-hydroxy-3-methylglutaryl-CoA synthase 1): involved in, IDA PMID:16260
- Mfn2 (mitofusin 2): involved in, IEP PMID:26062420
- Mmp9 (matrix metallopeptidase 9): involved in, IEP PMID:19554388
- Nos3 (nitric oxide synthase 3): involved in, IEP PMID:29161690
- Npc1 (NPC intracellular cholesterol transporter 1): acts upstream of or within, ISO
- Serpine1 (serpin family E member 1): involved in, IEP PMID:11057874
- Tgfb1 (transforming growth factor, beta 1): involved in, IEA; ISO

Genes annotated directly: involved in, ISO (10):
Ces1d Itgb2 Ldlr Mir135a2 Mir92a1 Mir92a2 Pparg Rxra Socs5 Srebf2

Genes annotated directly: involved in, ISS; ISO (7):
Cd36 Cd36l1 Cd81 Fcer1g Itgb1 LOC134486712 Syk

Further genes annotated to more specific terms (15):
Ticam1, Smpd3, Tlr6, Trem2, Lpl, Tlr4, App, Mir20a, Cd68, Mia3, Akt1, Mir146a, Myd88, Cdh13, Adtrp
